chemical compound accumulation: increased (arsenic(3+))
Saccharomyces cerevisiae S288C, Saccharomyces Genome Database phenotype annotations

Parent terms: is a chemical compound accumulation: increased

Genes whose perturbation gives this phenotype (1):
- ARR3 (Arr3p): null, classical genetics PMID:20530755
